histone H3R17 methyltransferase activity (GO:0035642)
Homo sapiens, miEAA, GO Annotations indirect mature

microRNAs (59):
- hsa-let-7e-5p
- hsa-miR-1207-5p
- hsa-miR-1245b-5p
- hsa-miR-1249-5p
- hsa-miR-128-1-5p
- hsa-miR-128-2-5p
- hsa-miR-1296-3p
- hsa-miR-149-3p
- hsa-miR-15a-5p
- hsa-miR-15b-5p
- hsa-miR-16-5p
- hsa-miR-181a-5p
- hsa-miR-181b-5p
- hsa-miR-181c-5p
- hsa-miR-181d-5p
- hsa-miR-1827
- hsa-miR-184
- hsa-miR-1909-3p
- hsa-miR-194-3p
- hsa-miR-195-5p
- hsa-miR-223-3p
- hsa-miR-27a-3p
- hsa-miR-27b-3p
- hsa-miR-3131
- hsa-miR-3142
- hsa-miR-3688-3p
- hsa-miR-424-5p
- hsa-miR-4283
- hsa-miR-4297
- hsa-miR-4436a
- hsa-miR-451b
- hsa-miR-4700-3p
- hsa-miR-4728-5p
- hsa-miR-4763-3p
- hsa-miR-497-5p
- hsa-miR-5000-3p
- hsa-miR-5093
- hsa-miR-542-5p
- hsa-miR-5581-5p
- hsa-miR-611
- hsa-miR-671-5p
- hsa-miR-6721-5p
- hsa-miR-6722-3p
- hsa-miR-6734-3p
- hsa-miR-6742-5p
- hsa-miR-6757-5p
- hsa-miR-6777-5p
- hsa-miR-6785-5p
- hsa-miR-6797-5p
- hsa-miR-6808-5p
- hsa-miR-6838-5p
- hsa-miR-6877-5p
- hsa-miR-6883-5p
- hsa-miR-6889-5p
- hsa-miR-6893-5p
- hsa-miR-7112-5p
- hsa-miR-92a-3p
- hsa-miR-940
- hsa-miR-99a-5p
